transmembrane receptor protein tyrosine kinase adaptor activity
Canis lupus familiaris, Gene Ontology annotations

The binding activity of a molecule that brings together a transmembrane receptor protein tyrosine kinase and one or more other molecules, permitting them to function in a coordinated way.

Identifier: GO:0005068
Synonyms: transmembrane receptor protein tyrosine kinase adaptor protein activity
Parent terms: is a signaling receptor complex adaptor activity; is a receptor tyrosine kinase binding
Aspect: molecular function
Evidence codes: IBA biological aspect of ancestor; IEA electronic annotation

Genes annotated directly (4):
- GAB2 (GRB2 associated binding protein 2): enables, IEA
- IRS1 (insulin receptor substrate 1): enables, IBA
- IRS4 (insulin receptor substrate 4): enables, IBA
- TRADD (TNFRSF1A associated via death domain): enables, IEA

Genes annotated directly: enables, IBA; IEA (7):
SH2B2, FRS3, IRS2, FRS2, SH2B3, SH2B1, DOK2
